# Distal convoluted tubular cell, Epithelium

Organism: Mus musculus
Source: CellMarker 2.0
Tissue: Epithelium
Condition: normal

Marker genes (1):
- Slc12a3 (solute carrier family 12, member 3): review (PMID 31253652)

Cell Ontology: CL:1000507
Papers: Renal-Tubule Epithelial Cell Nomenclature for Single-Cell RNA-Sequencing Studies. Journal of the American Society of Nephrology : JASN 2019 (PMID 31253652)
